embryonic leading edge cell
Drosophila melanogaster, FlyBase phenotype annotations (phenotypic class, or the anatomical structure affected)

Cell at the leading edge of the dorsal epidermis during dorsal closure.

Identifier: FBbt:00005746
Parent terms: is a dorsal ectoderm derivative; is a epidermal cell; part of embryonic dorsal epidermis

Genes whose perturbation gives this phenotype (37):
- Abl (Abl tyrosine kinase): Abl<unspecified> PMID:11756472; Abl<4> PMID:33627133
- arm (armadillo): arm<3> PMID:11756472
- baz (bazooka): baz<815-8> PMID:23318638
- cact (cactus): cact<unspecified> PMID:11532914
- cbt (cabut): cbt<EP2237E1> PMID:16198331
- chic (chickadee): chic<221> PMID:11703947
- Cka (Connector of kinase to AP-1): Cka<05836> (germline clone, maternal effect) PMID:11865058
- cno (canoe): cno<R2> PMID:21508316
- cv-c (crossveinless c): cv-c<1260> PMID:20384791
- Dok (Downstream of kinase): Dok<PG155> (germ-line clone) PMID:16339186
- dsh (dishevelled): dsh<3> PMID:12447392; dsh<3> (germline clone, maternal effect) PMID:15226252
- ed (echinoid): ed<lF20> PMID:16854971; ed<F72> PMID:16854971
- ena (enabled): ena<23> PMID:21508316
- FER (FER tyrosine kinase): FER<gof> PMID:16831834
- Girdin (girdin): Girdin<unspecified> (germline clone) PMID:25968313
- hep (hemipterous): hep<r75> PMID:12447392; hep<unspecified> PMID:20543996; hep<1> PMID:12447392; 1 more
- jar (jaguar): jar<R39> PMID:15454264
- jub (Ajuba LIM protein): jub<54> (dorsal closure stage) PMID:30006462
- l(2)gl (lethal (2) giant larvae): l(2)gl<ts3> PMID:11493541
- Mbs (Myosin binding subunit): Mbs<03802> PMID:12505998; Mbs<2-199> PMID:12505998
- mmy (mummy): mmy<J1201> PMID:16793242
- Nmt (N-myristoyl transferase): Nmt<j1C7> PMID:11139338
- p120ctn (p120 catenin): p120ctn<308> PMID:12551951
- Pi3K92E (Phosphatidylinositol 3-kinase 92E): Pi3K92E<A> PMID:23318638
- POSH (Plenty of SH3s): POSH<UAS.cSa> PMID:20933214; POSH<k15815> PMID:20933214
- puc (puckered): puc<E69> PMID:12070098
- pyd (polychaetoid): pyd<B12> PMID:21508316; pyd<ex147> PMID:21508316; pyd<ex180> PMID:21508316
- Rab11 (Rab11): Rab11<EP3017> PMID:19039786
- Rho1 (Rho1): Rho1<72O> PMID:12070092
- scw (screw): scw<l1> PMID:11532914
- Sec61alpha (Sec61 alpha subunit): Sec61α<1> PMID:20112345
- shot (short stop): shot<SF20> PMID:28062848; shot<ΔEGC> PMID:28062848; shot<k03010> PMID:28062848
- slpr (slipper): slpr<921> PMID:11825878
- Src42A (Src oncogene at 42A): Src42A<myri> PMID:16831834
- tld (tolloid): tld<9> PMID:11532914
- wg (wingless): wg<l-17> PMID:12447392
- zip (zipper): zip<IIX62> PMID:12176336; zip<1> PMID:20543996; zip<1> PMID:12176336
